Regulon: AT3G24120 binding targets (part 2 of 3)
Species: Arabidopsis thaliana
Database: Plant Cistrome DAP-seq (O'Malley et al. 2016)
Family: G2like
Product: Homeodomain-like superfamily protein
GEO sample: GSM1925315
Assay: DAP-seq on native, methylated leaf genomic DNA
Peaks: 33768
Target rule: peak summit from 1,000 bp upstream to 200 bp downstream of the gene start

Genes with a peak near their start, continued:
SOB5, PLL5, AT1G68440, MIR169e, AT1G62045, AT2G01610, AT3G44820, AGO9, AT1G55840, AT5G04000, AT3G53440, AT4G22620, AT1G29800, AT5G39390, TT2, GalAK, RLP55, SCRL4, SBE2.1, AT5G04885, AT5G59860, ELC, AT1G69340, VSP2, TAS2,
AT5G38090, AT3G19630, AT1G29580, AT2G02498, AT2G17160, AT2G22730, AT4G30650, AT1G52790, AT4G21060, AT4G11990, UGT84B1, AT1G05210, RPS11-BETA, AT5G42560, AT5G01542, TPR1, AT3G44006, AT4G32950, AT5G50940, AT5G10710, PUM18, ST2B, AT1G55820, AT3G48080, AT4G08267,
TAG1, AT4G35589, AT5G52410, AT2G14860, AT3G26370, AT1G13190, RABB1C, AT5G41350, AT4G28815, AT5G16730, AT1G10455, ARC3, AT1G31670, GC4, AT1G13195, CYP72A9, LCR49, AT5G15510, KEU, SYP125, MOS7, AT1G13880, MBD10, AT4G03570, AGL66,
GAT1_2.1, AT5G65015, AT4G08035, PPD5, AT5G16120, AT5G45440, AT3G15410, UBP17, AT4G36420, AT5G66290, AT4G37409, WES1, AT1G19470, NAC016, ECT1, AT5G06060, AT4G15720, AT3G16610, TCP1, AT2G39415, scpl35, AT2G20562, CRK6, AT3G07185, CP33,
AT4G22240, MGD1, AT3G18880, AT5G59460, ERD5, AT1G33010, AT4G37175, AT2G43310, AT2G35384, BIO1, AT4G32270, AT4G10596, AT2G23020, AT5G57035, AT1G02990, AT1G75760, AT1G28770, AT2G33760, CHX17, AT5G42825, CAC3, AT2G32060, AT4G17930, AT1G58007, AT5G15660,
AT3G51150, MYB69, AT3G13857, BLH4, AT1G32140, PSBO1, SCPL51, PRN, AT3G14380, AT2G41600, AT1G29830, AT4G11355, STZ, LCR12, AT4G15953, GS1, AT1G20670, AT3G55870, AT5G62820, AT4G31260, ENODL10, SAUR27, AT1G74250, AT3G46930, AT2G37510,
CPN10, NET2B, AT5G02940, AT3G61111, AT4G17718, AT3G07760, NdhS, AT1G10588, AT2G33710, ACA6, AT4G35660, AT1G32950, ERS1, IPT7, GLU1, AT5G58200, AT3G46690, CYCT1;4, PUB17, DTX1, AT1G80950, BST1, AT5G19970, AT3G11060, AT1G21070,
AT1G30475, AT3G16800, MSL6, AT1G60095, PGSIP2, SYTA, AT4G02200, ARAD2, AT3G50290, GH3.4, WAK4, PMSR3, AT4G34332, AT1G20120, TBL35, LHT2, AT3G62580, AT1G07330, AT3G30320, AT3G52748, ERL2, LCR51, AT3G27550, ATM1, AT1G59675,
AT1G31335, AT2G40640, AT2G30540, AT4G21720, AT1G72660, ROPGEF2, UDG4, NADP-ME3, AT2G43440, AT4G31080, sks5, AT5G41612, AT5G16286, NTMC2T6.1, AT1G23660, AT5G03710, SCPL9, AT3G05602, AT4G30670, SBH2, AT5G40020, AT4G16230, AT1G54420, AT2G29770, AT3G05932,
AT4G15830, AT2G38480, FER4, AT1G70870, SAG13, AT1G63660, MRL7, CER7, AT2G33190, AT2G33550, WRKY19, CYP705A23, AT5G25580, HIR2, AT3G12100, MIR778, AT3G03570, AT5G53487, AT1G28040, FHL, HBP5, AT5G17650, AT4G18465, AT3G59660, AT2G25770,
AT5G20580, AT4G13970, AT4G33080, SIGF, EDA9, AT2G20500, AT3G30160, AT2G37000, WNK1, AT5G45650, AT5G57510, ZAP1, CLPR4, AT4G18740, AT3G27910, AT3G05685, RL4, ENT4, AT3G49820, AT1G14315, AT1G61860, PP7, AT2G24330, ACO2, TAF11,
AT3G50337, AT1G64530, AT3G46920, AT4G15790, CRF8, AT5G37870, AT2G30930, HSA32, TI1, CYP59, AT2G40400, AT3G01160, CPT, ZEU1, AT5G13520, AT4G36590, AT1G18210, AT4G03827, AT4G03135, AT2G19893, G3Pp3, KIWI, AT1G70209, AT2G25280, LBD11,
AT1G19715, AT2G47710, RDM1, AT1G32930, AT1G77790, GRF3, FKF1, AT3G30380, AT2G22155, BAM1, HSP17.6II, AT3G22970, RABA4a, AT1G05330, NAC024, AT1G72125, AKR4C10, RHM3, AT3G15430, AT2G29830, PUM3, PDE320, AT2G47350, AT4G18090, AT1G10095,
AGP22, AT2G06500, AT5G11480, AT2G18590, AT2G15260, PDCB5, CPK14, AT3G04997, AT5G54095, PUP9, AT2G28080, AT1G15150, AT1G74510, AT3G28155, AT3G09863, AT1G71360, AT3G02640, CCR1, DUT1, ARP9, PIMT2, GPAT3, AT5G16500, AT3G07273, LST8-2,
AT4G03115, AT1G24440, AT5G13410, TLP9, AT1G44125, AT2G28140, INO80, STIPL1, GLR3.4, AT3G08890, AtkdsA1, NOXY2, AT3G03770, ADK1, PAP16, TRM7, AT1G30060, U2B'', MIR172a, AT5G62780, AT3G19970, AT5G22720, TFL2, CSLD4, SUN2,
AT1G29570, RPS5A, AT1G12805, LAF1, AT1G26970, AT1G78820, EMB2730, AT4G34360, AT2G05590, AT5G21090, AT5G19760, AT1G77680, AT5G05945, AT1G33020, AT3G59300, AT5G12470, XYLT, AT3G47090, AT5G03445, PDR2, PUP14, AT3G10990, AT3G02120, AT5G52380, AT4G15885,
AT2G46490, AT2G36854, HB22, AT2G03570, AT1G55450, AT5G37730, AT3G52920, AT1G50603, BOR5, PGSIP6, RABA4D, AT59, AT5G26990, HSBP, TGA3, AT5G43490, RIC10, PP2CG1, AT2G47720, AT3G01329, AT1G52330, AT2G27580, AT4G33550, AT2G40660, AT3G16200,
CYP704A2, AT2G32870, XGD1, AT3G06200, AT1G08580, AT1G80810, AT2G25560, SAR1, KPL, ATCOAE, SKD1, AT2G39920, Hsp89.1, SEOa, MIR2111b, AT3G22080, AT2G39500, AT5G11400, UNG, ORA47, AT4G31100, LTI78, AT3G53830, AT1G33710, AT3G42786,
AT2G05970, AT5G14500, AtATG18a, OPR2, AT5G01320, HSP18.2, ECT8, BGAL17, HIK, AT1G16450, MMZ3, AT2G05760, AT5G46230, RECQI1, SUVH3, AO4, MYB31, AT1G24560, TCP9, AT3G19310, GSTF6, emb1138, AT3G20620, AT3G05327, AT1G03350,
RAB1A, PLA2-DELTA, AT5G39600, AT3G45530, AT4G22190, AT1G47740, AT3G28216, AT1G43630, AT3G20010, AT3G57570, AT2G29870, CAX9, AT3G29070, PAPS3, AT3G23955, LOH1, AT1G15540, AT3G51540, LOH2, AT1G17790, AT4G08960, AT3G25099, AT3G53965, AT5G43040, AT4G14276,
ROPGEF9, RBP45B, CIPK12, SLD1, AT5G49530, TUB8, AT1G80870, WRKY14, AT5G02890, AT1G22520, MEE4, AT1G14770, EDR1, AT2G22060, ZF2, AT5G44960, AT2G31432, HVA22G, AT3G29075, NAC095, SPL2, AT1G34490, AT1G69510, AT3G51370, AT5G05985,
AT5G38780, AT4G05220, AT1G23037, AT5G49015, AT3G45310, EXO70H2, AT1G22160, AT1G28710, AT1G22470, AT3G60490, AT5G03380, EMB2768, AT3G17365, XTH29, ETFALPHA, GNL1, AT4G24231, AT5G60945, MIR833a, FPF1, TRM30, AT1G69280, AT1G10100, AT2G29360, AT2G42340,
PCL1, LUP1, AT5G43400, AT2G48090, AT5G11140, NF-YB11, PHT4;1, AT5G53420, AT1G05085, AT3G09050, AT5G23590, YLMG2, AT3G02330, MTR4, QS, GAPC1, AT1G34070, NF-YA6, AT5G25050, AT3G54930, AT1G69526, SCO2, GA2OX4, KCS6, AT1G53420,
AT5G17980, BZIP24, AT5G20790, RALFL25, NRT1.6, AT4G32480, AT2G21110, AT2G46890, AT5G11600, MIF2, CTEXP, AT5G66052, AT5G21125, AT3G19300, NADK3, AT3G63510, AT5G28010, AT1G28870, AT1G32010, TRM23, AT5G05010, AT3G45210, AT4G07408, NHL2, GolS6,
U4.2, AT5G37667, AT1G45165, FIO1, AT1G20240, AT2G48000, AT1G74929, PFA-DSP2, AT5G52430, AT4G13360, AT2G12461, AT2G27420, AT2G40590, AT1G53625, MIR395c, PCNA2, AT3G24420, CLPS5, RLF, AT5G14330, AT4G19500, AT4G37480, FMO GS-OX5, AT5G26800, AT1G75180,
GulLO3, AT3G14330, AT3G22660, AT4G15475, QUL1, NLM1, MIND, AT4G15640, AT4G26980, AT1G01770, AT4G15890, AT3G07010, AT3G05975, AT3G25940, SNRK2.2, AT2G16245, AT3G06840, AT5G22480, AT4G36000, AT1G24575, AT2G46190, AT3G02430, AT3G11370, SIP2, TBL2,
AT3G27270, AT3G06690, AT1G15240, AT5G10880, AT4G38495, DREB2A, AT3G55700, AT5G41380, AT1G74150, AT1G78476, AT3G45700, AT3G11490, AT3G50845, MYB0, CNX2, AT2G21380, AT1G55760, AT5G26114, AT1G30890, AT5G15430, AT3G05320, AT1G68030, LBD24, AT1G70950, MYB48,
AT2G16040, ATCSLB05, AT3G01710, AT1G74070, AT3G10760, AT1G29180, AT1G12030, NTMC2T5.1, SOT12, AT1G12064, AT3G12977, AT5G53100, AT1G60783, AT1G06590, PH1, PrfB3, AT5G16740, AT2G39690, AT5G37840, NTT1, AT4G34810, AT5G22140, ETR2, CaS, PUT1,
AT1G64583, HYR1, AT1G61990, ABCC2, AT4G05310, AT5G53205, AT3G48810, ERCC1, DRIP1, AT1G53350, AGL65, EMB2757, AT3G09960, AT2G22122, AT1G06645, CRF1, AT4G17940, AT3G04780, AT2G39860, AT2G18917, AT1G50910, AT2G46375, AT2G35290, AGL41, AT1G14960,
U12, AT3G48570, AT1G61420, ASN3, MYR1, DRL1, AT5G59850, AT3G53342, EDM2, TIC40, QC, AT4G11390, FLA21, AT4G32030, AT3G53960, AT1G33770, AT1G57760, AT4G20200, AHP1, DWA1, AT2G35750, AT1G59833, AT2G36970, AT4G03000, SVR3,
AT2G22750, DCL2, MIR168a, AT3G62422, AT3G03620, AT1G07485, AT3G59510, SYP61, AT3G48460, AT1G52180, AT4G20420, AT3G19330, BIR6, AT4G34920, AT3G52070, AT2G41905, AT4G01335, AT3G47610, AT4G16475, AT2G35970, AT4G13575, AT3G12850, AT5G04730, AT5G57700, AT1G79510,
AT3G56360, PRA8, AT5G62710, SDP1-LIKE, AT2G32380, TAO1, AT1G51530, AT1G06070, AT4G31060, QUA3, TEX1, ABCF4, AT2G19960, FRS7, AT4G34660, AT5G04090, FAS1, BETA-UP, AT3G07820, AT5G58920, AT2G32090, AT4G29930, AT1G73650, AT3G50430, AT1G15045,
AT1G08310, AT3G59260, AT2G33205, RHS14, AT1G29850, HCC2, ARI10, CW9, AT3G17030, AT4G29400, AT1G78790, AT2G44510, AT4G31630, ALDH10A9, PRA1.E, ILL1, AT4G28670, AT3G10120, AT1G26220, AT3G48970, RPS15AD, LHCA1, AT5G56420, AT1G02965, AT1G30070,
AT5G56240, DIP2, AT1G26665, AT5G23640, AT3G17100, AT3G06170, VLN3, WRKY68, MIR853, AT5G56940, TAF7, AT2G17170, HEMA2, RTFL20, B ALPHA, ZIP12, AT5G40050, MAC3B, AT5G44540, MIR399d, AT1G23160, AT5G66000, BZIP53, AT5G22150, AT3G46700,
AT3G05400, AT2G24290, RABA4C, PUP11, GAUT2, AT3G22142, MIR2111a, SDG2, ARF6, AT1G22600, LATE, AT5G04680, AT2G28450, LOX5, LBD14, AT5G55610, MCM3, ftsh3, AT5G51370, NUDT21, AT3G09830, AT3G29305, AT5G46270, AT1G34042, AT1G68400,
IMD3, MAP1A, AT2G42780, AT2G35612, AT5G16040, AT3G57210, ANNAT8, AT4G03500, AT2G11891, CIPK16, AT3G10200, AT3G18620, REV, SAC52, CKX2, AT2G31790, AT3G06620, SKL2, JAZ11, LBD5, PLC4, AT2G23450, EDA6, GG1, BUB3.1,
AT3G53360, AT3G28870, AT1G02405, CIPK15, AT3G20230, RALFL17, STP12, WRKY45, AT1G05790, AT1G76510, PR1, AT4G14490, AT1G27030, AT5G11027, AT4G26795, HFR1, OSH1, SBH1, Prx37, AT5G55800, LZF1, AT4G10955, AT5G24460, AT1G27270, FTRA2,
AT1G68820, AT1G64020, AT1G62935, AT5G35230, AT1G52770, MEB1, UBC10, LHT1, AT4G22440, CYP88A3, AT2G32140, AT4G39780, AT4G08780, AT4G19620, AT5G20447, PMI15, AT4G31985, AT1G24062, BRH1, AT1G48090, ERA1, GAUT12, AT3G31051, AT1G03106, AT5G17795,
AT1G16250, BOU, MEE23, AT5G40348, AT4G21192, AT1G78140, AT4G18870, AT5G46115, AT3G61680, ECA1, SUVH1, PSY1, AT5G23600, AT1G31835, AT3G26880, AT4G24265, AT5G56975, AT3G55940, NAC017, AT4G31265, bHLH39, UBP25, CYP71B25, AT4G37022, sks3,
PFT1, AT1G11490, AT1G55700, AT1G23940, FD4, AT3G46950, NHL8, AT2G26210, PIPK11, CHAT, KUP5, AT5G47190, FLA3, AT2G47440, AT2G47680, AT2G45434, CRF3, BT1, AT3G53380, AT4G21630, AT5G37890, AT1G69550, EMB2804, AT3G06710, NET2C,
AT4G32620, AT3G50373, AT1G02470, AT3G22961, AT5G56369, AT2G32580, AT2G20835, AT1G74130, AT3G09925, AT1G16310, IMPA-9, AT2G17140, DGK2, SQD1, AT2G44230, AT5G20670, GRIK2, AT3G60980, AT4G32060, AT1G18680, CRR7, LIS, VPS28-1, AT5G55125, AT4G03120,
PTI1-4, LWD2, AT4G15430, AAE7, AT2G29995, AT4G16050, U6-1, AT2G45403, DGAT2, AT4G28140, AT5G15360, LCR37, AT3G46210, SYP41, SRS6, AT1G03940, AT3G20180, AT3G17120, ALD1, AT1G16670, MPK2, AT5G37570, PLR1, WRKY29, PMDH2,
EXO70C1, AT5G61360, MEF14, SNRK2.7, AT4G01023, AT3G56310, MIR847, AT4G34310, AT1G22610, AT1G78150, AT5G63740, AT1G64290, SRF4, AT3G49400, AT4G26790, AT3G30778, AT4G21660, PHT4;2, AT1G45248, AT3G07195, AT5G28220, AT3G05755, AT1G06610, AT3G18700, AT1G65483,
AT2G39490, AT2G03490, AT3G18215, AT2G45540, AT5G04347, MIR156a, AT2G22795, AT1G26140, NPQ7, AT3G07400, AT3G50340, AT1G67180, DOT5, AT1G19190, AT5G54980, AT3G12150, AT5G44575, AT1G26100, AT4G33830, AT4G18520, AT5G39020, AT3G15780, MSRB1, AT3G62010, AT2G47210,
AT5G58830, ABCB9, AT1G74570, PDIL1-2, AT5G40855, AT5G38314, AT1G71940, AT3G07090, AT5G67390, AT1G76740, AT4G11580, SWA1, AT3G45660, ATRPAC42, AT1G75210, CYCB1;4, ABF3, DGK5, DLAH, AT1G53610, U3D, AT1G77650, CYCD3;2, AT3G14390, ZYP1b,
ACLA-3, AT5G64670, AT1G04470, AT2G35470, AT4G34880, AT2G20495, ROPGAP3, AT1G19380, GATA3, AT4G16670, AT5G66530, GYRA, CLV1, AT5G47940, AT2G19350, Fes1A, AT2G29970, AT3G22030, AT3G25545, TBL12, AT5G54890, XTH19, AT2G20930, AT5G47890, AT5G14290,
AT4G19191, AT1G54840, SDG37, AT5G23900, AGL71, PHT4;3, GMI1, TPK1, IAA29, HB18, AT1G14710, AT1G08050, FIS1B, MIR406, AT1G13200, TCP17, VPS54, AT5G22680, AT1G31780, NF-YA4, MYB29, LINC2, AT1G26773, AT2G37470, AT3G03320,
CLP2, AT4G09012, DRS1, CYP71B37, AT5G64690, AT5G40090, E1 ALPHA, STP14, AT3G06270, AT5G15030, AT2G21230, KCS17, MDHAR, AT1G15790, AT4G18460, SAMC2, PSAD-2, CHR4, AT2G44130, AT2G42140, AT4G31880, AT3G02335, SK14, AT1G69660, AT1G62510,
AT1G23030, AT2G43535, AT5G09620, AT5G01230, AT1G08165, SERK4, AT1G33750, AT4G16150, AT3G50120, AT2G40860, AT5G01175, AT3G52530, AT5G25330, AT5G56325, AT4G31075, AT3G30730, AT3G42148, AT1G26771, AT3G48480, ARI8, SPR1, AT5G02860, AT5G15845, AT2G36240, AT1G08900,
VSR3, AT1G24080, CEG, DGK3, AT5G28442, AT1G02550, WYR, AT4G28230, AT1G67600, AT1G56320, AT1G05577, AT1G50954, AT1G14160, XLG3, AT4G35500, AT1G02190, AT5G05210, RIC6, LPA2, NF-YC3, AT1G74730, AT5G06120, AT3G62630, AT3G01170, AT5G54710,
AT5G37760, MIR169h, HSI2, SHM3, AT4G16430, CB5LP, AT1G28850, AT5G50890, AT3G58220, AT4G12710, AT3G04721, AT2G40116, AT1G66070, AT1G67870, AT5G39380, MIR159c, AT2G46494, AT5G54300, GDPD3, XTH11, AT5G05710, SKB1, AT1G34480, AT5G45920, AT3G44970,
AT2G43530, KCS11, HERK2, AT3G47660, ATRZ-1A, AT2G24700, SLD2, AT3G51110, AARE, ELF5A-3, AT3G55310, CYP76G1, AT5G50012, AT3G01010, AT1G24320, AT3G23620, AT4G32100, AT3G25290, MIR394b, CXE17, AT2G34280, AT3G01930, AT1G68600, AT3G53490, DHS1,
AT4G33490, AT2G17830, AT-P4H-1, ENP, AT5G23480, AT2G25130, TTA2, MYB28, AT5G53310, AT5G48800, UNE17, SPIK, AT5G51730, APG3, AT4G22960, AT4G13615, AT3G45955, AT3G51980, AT5G51920, TDT, AT4G35710, TPL, PP2-A2, MYB80, ABIL3,
CYCP1;1, AT1G17450, AT5G37470, ECH2, PHIP1, TLP7, AT3G46666, OSB3, SYNC1, ACOS5, AT3G44780, AT3G22436, BTI1, PIP1;5, AT3G25210, AT2G13950, AT4G19390, MYB41, AT1G52600, AT1G19373, KCO6, SEX4, AT1G27595, AT5G65480, AT1G29520,
AT4G34670, AT3G58090, CLE25, AT2G30050, AT1G13605, AT2G04235, AT3G16190, AT5G20090, MIR399e, AT4G26280, AT1G15920, RKD4, AT3G57062, AT1G60590, PUP8, WRKY75, ATG18C, CPK27, AT1G21350, XDH2, AT3G52470, ZFN3, AT2G39420, AT4G34220, AT3G52955,
PHT1;6, AT5G45740, AT2G27315, NIG, AT5G04980, AT4G19910, AT3G25030, FBA2, AT1G31840, AT1G11930, CCA1, AT3G56930, AT1G57613, AT1G69520, AT2G17787, AT5G10745, AT2G33520, AT4G31000, AT5G13610, AT4G01210, AT2G26695, AT5G46130, SYN1, AT3G21540, AT3G02320,
KAK, UCH1, AT2G37700, AT5G66600, GSNAP, AT1G80780, AT4G25920, AT1G69587, AT2G03770, LUL2, CYP84A4, AT1G14730, AT4G13650, AT1G11110, ROPGEF14, PSD2, HDR, ERO2, AT4G15810, AT3G06090, AT2G17360, AT4G14815, AT2G03500, AT1G12180, AT1G25550,
AT4G19380, RDH2, LACS4, AT5G61910, EDL3, AT1G29700, AT1G28780, AT1G01760, ALDH10A8, AT1G54320, AT2G38660, PSAH2, SAG20, CRLK1, AT2G20784, AT5G44562, MIR169d, AT3G56130, AT3G58110, AT2G30380, AT5G07770, AT2G22201, CKI1, HCF107, MSH5,
AT4G17180, AT1G07985, AT5G48515, AT1G73450, AT1G06620, SK18, AT1G12800, AT5G06630, AT4G21460, AT1G23720, MIR169b, AT5G05070, AT5G14850, GLDP1, AT4G34140, LYK2, AT5G44973, AT2G29880, AT4G21745, AT3G58920, MSL9, AT2G35480, CHC1, AT1G66250, AT3G55760,
AT1G15370, STT3B, AT2G17525, EBS5, YLS5, ARI1, MS1, AT1G47350, LBD7, LIN2, AT3G61400, RSH4, AT2G44140, AT3G58980, AT5G35110, CIPK13, PLAT3, AT3G08750, CSP3, XTH10, ICDH, ATTRX4, PLC2, UBC28, AT1G73380,
AT5G55440, AT1G53180, AT5G55570, AT1G28060, EMB3129, AT4G22900, AT1G71000, AT2G38640, AT4G23470, ALMT9, AT5G51740, AT3G11110, AT5G03430, AT5G40690, AT5G16130, CYP71A28, AT4G08176, PPCK2, MAP65-7, CLE40, AT2G03505, AT1G23052, AT1G17285, AT5G07490, AT1G33080,
LAC13, AT2G28920, PFN2, AT1G35537, AT2G26800, SOS2, AT3G60910, AT3G25572, AT2G36950, AT5G22160, LIP1, AT4G26240, AT2G17150, AGL82, LGT5, NERD, AT3G05900, GDI, AT5G56745, SK2, AT4G26990, DER1, AT5G01130, AT4G00780, AT3G17780,
AT3G45638, AT2G18245, AT2G26267, ALA3, GATA17, AT2G23650, APO3, AT2G02510, ECIP1, BT3, CRK10, AT5G62510, scpl10, CHX23, AT4G11670, AT1G32530, AT5G10690, SNF7.1, AT1G18420, LCR55, AT1G16905, ARR4, AT5G42120, AT3G43890, SMT1,
AT2G35490, AT5G03330, HL, PLDALPHA3, AT1G76370, AT4G30040, Mik, AT3G46220, AT4G33040, CB5-E, AT1G07615, AT3G61320, CYP79F1, AT5G47570, BRCC36B, AT3G57060, AT2G30362, AT1G01270, VATG3, CYP93D1, MSL3, AT4G38700, PECT1, AT5G15940, AT3G63340,
AT5G67150, AT5G37475, AT1G59960, KT2/3, AT5G04350, AT1G65720, AT3G59160, AT3G49510, AT1G62950, AT1G18050, PUT4, PGP1, AT3G10580, KU70, APS3, AT1G13820, AT1G47940, AT4G39530, AT2G40460, AT4G27020, AT3G46450, PROPEP2, scpl18, AT5G38700, MYB20,
AT3G59750, TRM24, AT5G15802, CAT9, WAVE2, ROPGEF1, AT5G56380, AT1G26976, AT2G29710, AT5G56980, AT1G51290, AT1G69190, AT1G57906, PHT1;4, AT4G12825, BGLU11, AT3G43750, AT2G11522, AT4G33700, AT1G16230, AT4G37608, AT4G14390, AT5G10020, SNAP30, XTH7,
AT3G23700, AT4G30790, DHAR1, AT1G30470, AT2G29679, AT3G02250, AT1G75580, AT5G53830, HMGB6, CYP86B1, PEP7, AT3G48425, MEE9, HCF106, AT4G29960, AT3G52565, AT1G55240, AT3G54802, AT2G19540, LNO1, AT4G30840, AT4G32920, AT2G41060, AT5G26720, AT5G57500,
AT2G38710, AT1G02210, NRT2.2, AT4G23580, AT1G51340, AT1G07690, AT2G34380, AT3G10320, SARA1A, AT5G05960, FNR2, AT3G54804, AT5G49540, AT1G23690, AT2G40095, AT1G19210, AT4G12130, AT5G25750, AT1G53260, AT4G14305, AT5G28320, AT1G29670, AT4G11385, AT2G40081, KNATM,
VIP2, AT5G40670, VAP27-2, AT3G03400, OMTF3, AT5G63952, AT4G01810, AT4G10550, NAMT1, RLK4, AT5G02140, AT3G20340, AT3G57970, AT5G24165, AT3G30841, AT1G56660, AT3G58390, AT1G71695, AT4G22120, AT5G40470, AT5G57080, AT2G29263, PEN3, MIR845a, AT3G01230,
KEG, ABCG40, AT2G31730, AT1G72900, AT1G67790, AT2G35382, AT5G39410, POB1, AT1G56710, J11, RHA1B, AT4G22050, AT1G30814, AT5G09443, AT2G19160, AT3G57710, ADS1, AT3G02460, AT3G25930, AT5G65840, AT1G17615, AT3G11285, AT5G11850, AT3G01311, AT5G05790,
AT1G77550, cpHsc70-1, AT5G40190, BPM5, AT1G34340, AT5G11880, AT2G45720, UMAMIT34, AT5G12850, SHS1, AT1G02030, TIM44-1, LCBK2, AT2G44640, AT4G33900, AT3G20720, AT1G18410, AT1G57670, 5PTASE11, AT5G53850, YSL4, AT5G17460, KCS12, AT1G02410, AT5G19090,
STY2, AT1G21060, AT3G22920, NRPB1, PI4K GAMMA 7, AT5G40830, AT2G19270, EGL3, ROP2, AT5G49870, FLD, MYB22, AT3G45400, AT2G42700, TGA1, AT3G02468, AT3G58300, PP2-B5, MIR867, AT3G29010, AT1G09160, AT3G13224, DIM1A, HTA8, AT3G06105,
AT3G55070, PAC1, AT1G46696, AT4G31441, AT4G11393, AT1G68230, AT5G64816, AT4G29103, AT1G02290, AT5G10605, AT5G35970, AT3G27230, HTA10, PARG2, AT4G12210, RSZ21, AT1G52190, AT3G20155, AT3G61678, AT3G16740, AT5G01225, SLAH4, HEB2, AT2G32210, AZG1,
AT4G35880, AT4G24430, NRP1, AT3G22050, AT5G02610, AT1G05270, AILP1, AT1G09935, SR30, ATSYTF, AT5G48690, AT2G27160, AT1G66940, BIL4, ATX1, AT5G07230, QQT1, AT3G49200, AT5G02580, APRL7, AT4G18375, AT1G48440, AT3G15909, AT1G25460, AT4G11690,
AT1G48950, PTEN1, AT5G24940, AT3G48840, AT2G37820, AT3G26630, AT3G11070, AT3G04140, AT2G15830, AT4G28260, AT3G07620, AT4G08455, HTB11, AT4G15840, EMB3131, AT4G32050, AT2G33705, AT1G02350, AT5G35475, AT1G52310, AT5G22600, UBC17, MIR399c, AT3G46140, AT4G11860,
AT1G64618, NAC086, RAD52-2, AT1G30550, scpl31, AT3G51280, AT3G06330, PMSR2, GASA4, AT1G44830, AT2G26120, AT4G12590, AT4G32160, AtVEX1, AT3G50850, AT4G01880, AT1G11380, BOP1, SKIP4, AT2G27830, AT5G20100, AT5G03480, AT3G59170, AT3G53065, AT5G07420,
AT1G76210, AT3G24513, AT2G30460, TOPP6, AT3G10180, AT1G53410, AT5G20640, GSL1, AT1G10750, LPA66, AT5G50760, ARPC1B, CPD, ALS3, AT2G22320, AT5G60350, COBL11, AUG4, CRK42, AT2G37530, MIR391, AT3G22670, UGT84A2, AT1G52800, RGF4,
AT3G26930, AT1G55750, NUDT8, ATGSTF13, MAP65-9, AT3G27825, AT3G58130, AT4G35905, AT1G58230, AT4G29650, D6PKL2, MAN5, AT5G45020, MIR169i, NOP10, AT1G74350, AT3G47400, AT1G23520, ZIF1, NRT1.8, AT2G37520, AT4G36270, TAAC, AT2G18850, SDRB,
AT1G29220, AT1G20680, AT3G07250, AT5G26110, AT3G62990, SBP3, GAMMA-VPE, AT5G48060, G18E, CYP94B2, BPA1, EDA39, ORP4B, CPK34, EMB3144, AT5G19840, ALG10, PAB6, SYTB, AT1G23650, AT2G37070, AT4G37110, AT4G37225, AT1G76640, AT5G28781,
SNC4, AT4G21323, AT3G49560, OBP4, AT1G02540, RR22, BAG1, AT5G28052, AT3G61360, AT3G44810, RLK902, AT1G20460, AT4G17000, AT1G31910, AT5G13350, AT3G27040, AT1G68580, AT1G51380, AT2G15500, AT1G55070, AT5G27530, ATL6, NRPB2, AT4G22870, AT4G27415,
PGM, AT1G80930, ARA4, AT2G35744, AT1G62820, AT3G27030, AT2G13272, IQD22, AT2G29020, AT3G16560, AT4G38020, AT5G17000, WRKY67, CYP735A2, EPF2, AT2G40113, AT2G27660, GL2, AT4G14530, AT5G10455, PFK4, AT3G25580, AT3G08000, TPR4, AT5G60964,
AAK6, APX3, AT5G43730, BGAL2, AT3G60245, AT2G04230, mMDH2, HMG, AT1G74220, AUR3, AT3G53630, CYTC6A, AT1G51130, PIMT1, AT4G10010, AT3G10986, AT1G24147, AT2G32340, MAMI, RLP50, GLY1, AT1G03650, CSLA03, AT2G37730, AT5G45240,
MBD8, HDA08, WRKY43, AT1G09170, NAI2, AT2G34140, AT5G26617, AT2G32880, AT5G46610, AT5G41614, AT4G20362, AT2G47880, AT3G58193, AT4G25620, PRK4, AT5G59270, AT1G49030, AT1G64561, AT3G58196, AT1G52070, AT5G44920, MIR172d, AT5G51610, AT2G32850, AT1G23140,
AT1G58170, AT3G23600, AT3G56720, NPC5, INT1, ACBP4, ABCG31, EDR2, VRN2, RBL, AT1G23340, AT5G53910, LCB2, AT1G70970, AT5G63040, AT3G28956, AT1G71520, AT1G69290, MEE18, P58IPK, AT4G09190, AT1G67890, PLE, EER5, AT5G61280,
AT1G54050, SULTR3;4, AT2G15280, PAG1, AT5G59210, RHD1, AT3G46750, AT1G20250, AT3G17998, SEP2, AT1G01355, AT4G36510, AT3G52550, AT3G05470, ATL3, AT3G17770, AT3G12020, GCP2, AT1G62190, AT2G20805, AT1G61410, AT5G24820, AT1G05950, AT1G32860, ARCK1,
AT1G77160, APG10, AT5G52580, CYP86C2, AT5G66340, AT5G62720, AT2G29430, VAMP727, AT2G19385, NFU1, AT3G11310, AT3G57785, KCS7, AT4G38340, AT3G07590, AT4G22610, MEE49, AT5G17950, AT2G22380, SIP1;2, AT1G01540, ARAB-1, AT5G19730, INO, RMV1,
AT5G63370, AT1G29041, CPK20, ABCA10, AT5G33300, AT1G28860, AT4G13620, AT5G24316, AT2G27535, GR-RBP5, SCRL23, POM1, AT4G13885, PCR11, AT1G53790, AT1G05510, AT2G20550, AT4G31248, AT5G52850, AT1G03030, BAM3, AT1G15120, AT2G43110, AT2G43300, AT1G68238,
AT1G13680, GRP14, AT3G58330, GAD, AT2G04420, rps15ab, AT1G26650, AT1G22190, AGP40, AT2G33090, AT1G10580, AT3G06340, AT1G13910, AT1G03010, AT5G54910, PDF1.2c, AT2G14800, SPL3, BTI3, AT5G08391, AT2G46120, AT4G35130, RHS16, AT3G56480, AT3G62570,
AT1G48560, AT5G24580, AT3G32960, CAN, HDA9, AT5G56140, TPP, AT5G12880, AT3G58430, AT5G18200, AT1G03365, MOS2, AT2G35945, MED19A, AT5G64190, AT3G13600, GOX1, AT2G36330, AT2G39130, AT1G72550, AT3G10630, AT1G34200, RRA3, CER4, MEE22,
AT4G21310, PRH75, AT1G29060, ZKT, MCT2, AT4G16090, AT4G19830, DEX1, AT3G20530, APK2B, AT1G21780, SYP42, AT1G52140, MUB6, MLP34, BGLU44, IRT3, AT1G07500, AT5G67510, MYR2, bHLH104, MT1B, AT3G04900, AT3G51530, AT3G05540,
CRK20, AT4G12580, CBF1, AT4G04077, AT4G36610, AT4G01735, EMB2799, CLH1, AT4G03140, AT5G50423, AT5G17130, AT4G34630, AT5G50360, AT3G44261, AT1G35183, AT5G54930, ABCA9, AT2G31560, AT3G16840, AT1G47497, AT5G47900, AT4G18440, AT3G02200, ZFWD1, AT4G11177,
AT4G16270, GC1, AT5G23460, AT5G24890, PUM25, AT2G40240, VAB1, GATA19, AT5G64541, LCR63, AT2G47870, XTH25, AT4G39050, AT3G42180, AT3G24580, AT3G04210, AT3G15120, AT1G72530, VAMP714, AT2G37880, FAAH, AT1G10820, AT4G11290, AT1G14270, AT5G51580,
AT3G48800, AT2G37480, APP1, AT5G59330, MSL2, AT3G24710, AT2G31945, ftsh9, MIR156g, GRF5, AT4G13840, AT5G59940, AT4G09560, NRPA2, NAC102, AT5G45640, AT3G28440, AT2G14835, AT1G13755, CDS2, AT5G63350, ATGP4, AT1G69020, AT3G23740, GATL5,
5PTase14, AT1G66890, Hop3, MYB47, AT5G55045, AT4G31805, SHI, AT5G22780, MIR827, AT4G23635, AT4G17790, AT5G64600, AT4G38790, PAP85, AT1G18871, AT4G14819, CHLM, PGK, AT1G78720, NG1, ROC1, PFK7, AT4G32230, MEE39, AT5G05570,
SCL14, AT5G37795, LCR62, LCB1, AT4G26350, AT3G55485, AT4G01240, AT5G25340, UP6, AT5G59970, APR2, AT5G65570, REME1, PROT1, TT7, AT1G55546, AT5G60240, NRT1:2, AT4G08151, AT5G56730, AT5G62900, FDM1, AT4G09647, AT1G79170, AT5G06410,
BAG7, AT3G15970, AT2G22960, AT1G36070, AT4G13370, AT4G13992, TRM17, AT3G57680, AT5G21005, AT1G64910, AT3G54625, AT1G69610, AT5G06790, AT1G10490, ARFB1B, AT4G33810, AT3G61210, PIA1, AT2G17660, AT3G60860, AT1G79710, ATSPS4F, CLL2, AT5G18362, SSP,
SHA, AT3G09860, HGL1, AT1G09575, CSA1, AT1G66245, AT4G02400, AT4G14200, AT3G25550, PGM2, AT1G23130, AT5G19420, SCAR4, AT4G34881, AT3G52350, AT2G39640, AGD11, AT3G20365, AT5G59305, AT1G32763, AT5G19430, NUDT24, AT2G41475, AT1G51330, AIR12,
AT5G61950, COX10, AT3G28958, NAC045, AT2G36140, PELPK1, AT1G67360, AT1G31050, NPC4, RPK1, RGF3, FAB1A, RPT2b, AT5G09300, RAC10, AT2G40820, AT3G06600, ADF3, AT3G08790, COAD, GIL1, AT3G55350, LBD38, AT3G16851, AT1G64065,
AT4G30975, AT5G20370, AT3G42390, AT4G00520, KPHMT1, HY5, NRAMP2, AT1G62250, AT3G13898, AT5G26070, CPSUFE, AT1G22200, AT3G56180, ALDH3F1, APC2, ARO3, PTR1, SDG20, AT2G38800, AT5G40790, AT3G24517, AT5G45275, AT1G09157, AT2G46140, GolS10,
AT1G68300, AT4G09950, AT4G02220, SR34, ATKDSA2, AT2G19890, AT4G25410, DRT100, AT5G46100, MLO11, LPPepsilon1, AT2G22590, AT1G79090, COBL6, MGDC, AT2G23940, AT5G59130, UGE2, AT1G73602, TAP46, AT1G68700, TRX-M4, VTC4, CML30, TCX2,
AT5G01700, AT1G79100, SPS3F, AQI, AT2G34820, AT4G24160, AGP41, AT2G27505, AT1G15885, AT1G19680, YSL8, AT1G04900, AT4G02055, MBR1, AT1G48745, AT1G69860, AT5G54820, AT3G45490, AT5G07640, AUG3, AT3G04470, AT5G01090, AT3G12345, TPR3, AT3G16565,
AT5G58340, PRA7, AT4G21880, PAP25, AT3G22470, AT3G09950, AT5G50450, AT5G02960, AT3G53470, AT3G22350, AT1G29140, emb1688, AT2G37030, AT3G28620, AT5G07170, AT1G07270, AT1G10090, AT1G32720, AT3G43432, TUB7, IWS1, SGR5, MYB39, IDH2, AT1G55160,
SYP51, TTL4, AT1G07885, AT1G54290, AT1G34640, AT1G74400, NIH, IAA28, SQE2, AT3G59180, GSTF5, AT1G02710, AT1G64107, NAM, RKD3, NPR1, FRS11, SAL2, AT3G25855, AT4G26950, AT4G38670, AT2G19010, AT5G61310, HEN2, AT4G08555,
AT5G14900, AT4G33280, AT3G59068, ENDO4, CBL2, AT1G54540, AT1G50080, PHYA, PIRL6, SKIP2, AT2G28580, MC2, MYB32, CYP705A3, AT2G27500, HSFA1E, WRKY54, AT3G15520, RHL41, AT4G21870, AT2G15560, AT2G47530, AT3G12170, AT4G00755, AT2G33350,
AT2G45500, AT4G33640, TRM14, FH8, AT5G43066, AT3G13700, AT5G10460, AT3G20978, AT1G54385, NOL, NAC083, PMEI1, AGL72, AT5G28740, AT5G13130, VPS20.1, AT3G58795, CYP716A1, AT3G50320, NADK1, AT2G43120, ACX2, AT5G02950, AT2G20635, CDKB2;2,
ISPD, AT4G24780, AT4G25300, AT5G50011, KAI2, AT4G01350, AT4G00590, SOM, scpl6, VAMP724, AT2G32760, AT2G05540, AT2G32470, AT5G07910, AT1G02391, IDN2, HUA2, AT5G59080, AT3G18870, AT4G13860, AT2G25530, FBS3, AT2G37150, AT5G16520, GXM2,
PP2C5, BBX13, AT2G27270, AT5G55210, AT1G61270, AT2G17020, AT2G28620, CRCK3, TBL3, AT3G20280, UBC34, Phox3, AT4G12360, AT5G67385, AT4G01897, PRA1.G1, SRS2, AT5G55380, AT5G19300, AT4G01280, AT3G12880, AT3G07150, AT4G33540, AT1G32630, MBF1C,
AT1G80910, LCR81, AT5G44690, ADA2B, SBT4.12, AT1G73580, AT1G26400, AT2G04020, AT5G42504, AT5G05510, NiaP, AT1G19750, CP1, RAV2, AT3G44220, EMB2217, ILR2, AT2G03010, AT1G06010, AT5G55510, GSL03, BCA6, APY1, KOM, RGF7,
AT3G17280, AT5G64500, FRS10, AT1G03070, AT3G17460, NUP155, AT4G17483, AT4G27090, AT4G36808, AT4G02650, AT1G71500, WRKY31, CP12-3, RHA2B, TBL23, ATL63, AT3G03590, TRX3, AT5G64910, AT1G80140, AT2G16050, AT3G19184, AT1G75640, RPS6, TRM13,
AT3G50860, AT2G04650, TET7, NAKR2, AT3G07940, AT4G36635, ABCI10, AT5G24840, RAB8, AT3G29034, AT4G37810, AT3G02270, AT5G03452, AT1G11710, ESR1, LSH9, AT1G31920, TTN10, AT3G13672, SPPA, MC3, VAP27-1, CAT2, SMU1, AT1G01073,
AT4G36050, TBP1, AT2G25735, AT1G54460, PAP23, MIR868, CYCA1;1, AT5G51890, ECT6, AT5G03440, AT1G77138, MIR395b, UMAMIT8, AT2G23820, AT1G62420, AT2G02060, AT2G46192, AT4G19006, AT2G07290, AT1G55915, CHIA, EMB1687, AT5G35695, AT2G46600, AT5G51670,
AT5G24320, PRR3, AT1G73040, AT1G30455, AT1G72700, AT5G13500, AT4G19985, AAH, AT4G10695, AT3G21400, AT4G39675, AT1G59835, AT1G48912, AT5G46013, AT2G46900, RPS10B, AT5G63063, RLP45, IAR1, AT3G11325, AT5G65290, AT4G04315, AT4G20930, MEE12, AT4G16470,
AT2G42955, AAP3, AT4G13210, AT5G37460, AMSH2, AT5G63190, RLP56, AT2G26490, AT1G31319, AT1G72100, AT2G20440, AT1G23510, AT2G41550, LpxD2, SUB, DGK1, MAN6, AT1G23850, AT5G64590, AT5G11900, AT5G12300, AT1G06540, AT1G01180, DREB1A, RL2,
AT5G06030, AT4G16155, AT3G50940, AT1G03022, GUN5, AT2G43261, ASAT1, AT3G61310, RAN4, BMY3, AT1G79080, AT1G20540, GSTL1, AT3G06450, AT1G64295, AT4G30390, UGT73B1, AT5G11720, PEX11C, FUT10, RAPTOR1, GrxC5, AT5G16100, AT5G25850, AT4G14300,
HVA22F, AT2G40110, AT4G10720, AMT1;5, CID9, XIB, MAM1, XF1, AT3G05675, AT2G04520, SCPL43, AT5G07620, AT4G02840, HCHIB, AT5G24180, ROC5, AT1G19340, AT5G52815, AT1G73920, AT1G51402, AT5G42930, AT2G20450, AT3G45242, HAI2, AT2G40130,
AT5G42610, PLC5, AT1G24159, AT1G10310, AT3G58410, AT3G57370, AT1G48580, AT2G25570, AT5G54360, AT2G19650, MIR169g, AT4G31140, AT5G20970, AT4G16745, AT3G03305, LOX3, WR3, AT5G42670, RCI2B, DIR1, MAP70-4, AT1G12790, AT3G02790, PEPC1, AT5G05282,
PyrD, ROPGEF12, FAP3, TAF13, AT2G17695, AT1G21835, PCME, AAP1, AT1G03150, AT5G16650, AT2G28440, AT4G24070, AT5G25960, AT2G35220, AT1G60200, AT4G36850, AT1G59725, AT2G02148, MIR169j, LCR75, AT1G17345, NAP7, ARV1, AT5G42860, XTH33
